microRNA set: C3orf52
Species: Homo sapiens
Database: miEAA, NPInter mature

microRNAs (52):
hsa-miR-551b-3p, hsa-miR-3529-5p, hsa-miR-223-3p, hsa-miR-378d, hsa-miR-4644, hsa-miR-136-3p, hsa-miR-3171, hsa-miR-629-3p, hsa-miR-515-3p, hsa-miR-185-3p, hsa-miR-15b-3p, hsa-miR-3200-3p, hsa-miR-520f-3p, hsa-miR-379-3p, hsa-miR-378i, hsa-miR-378c, hsa-miR-1260b, hsa-miR-508-3p, hsa-miR-378a-5p, hsa-miR-340-3p, hsa-miR-500a-3p, hsa-miR-1257, hsa-miR-378h, hsa-miR-409-3p, hsa-miR-152-3p,
hsa-miR-378e, hsa-miR-562, hsa-miR-4267, hsa-miR-378b, hsa-miR-148a-3p, hsa-miR-203a-3p, hsa-miR-15a-3p, hsa-miR-205-5p, hsa-miR-1276, hsa-miR-148b-3p, hsa-miR-1260a, hsa-miR-422a, hsa-miR-548n, hsa-miR-1224-3p, hsa-miR-519e-3p, hsa-miR-33a-3p, hsa-miR-363-3p, hsa-miR-1298-5p, hsa-miR-885-3p, hsa-miR-452-3p, hsa-miR-20b-3p, hsa-miR-4306, hsa-miR-455-3p, hsa-miR-378f, hsa-miR-4307,
hsa-miR-944, hsa-miR-4282
